ZNF451 (zinc finger protein 451)
Homo sapiens, ChEA3 tissue library, urinary

Content: genes co-expressed with the factor in samples of this tissue

Co-expressed genes (300):
ZNF207, ZNF234, ZNF283, MGA, N4BP2L2, NHLRC2, TAS2R30, NPAT, GDAP2, ZNF546, RP11-578F21.1, ZNF264, THADA, C6orf163, MMS22L, RP11-474L11.5, ZFP30, HACE1, ZNF714, ATAD5, PIAS2, ZNF8, S100PBP, TAS2R43, RICTOR,
SCAI, GPR22, TAS2R13, RP11-288K12.1, GK5, AFG2A, CRLF3, LINS1, NAA25, SMG1, ANGEL2, ARL17B, AC002543.2, RP11-75A9.3, CPSF2, ZNF100, ZNF587B, CACUL1, SENP5, TAS2R31, ZFP14, MCM9, RP11-673D15.8, GPATCH2L, RP11-1174L13.2,
TOR1AIP2, ZNF460, ZNF568, SLC60A2, CEP57L1, MPHOSPH9, SRP72P2, SLC35A3, ZFX, RBM22P4, SHPRH, PDE12, TOGARAM1, KLHL28, XIAP, ZNF224, SMYD4, ZNF780B, FBXO22, ZBTB37, AGO3, MAPKAPK5, INTS6, TAS2R15P, ZNF268,
ZNF587, TMEM161B, SFT2D2, UBE3D, CLDN20, TAS2R19, DNAJC24, TAS2R64P, TRIM13, RP11-801G16.2, OMG, RP11-420K10.1, ZNF17, ZNF417, RAPGEF6, TAS2R50, MON2, HERC4, CEP97, ZNF431, CTD-2026D20.3, HAUS3, RP4-814D15.1, ICE2, MTX3,
ARIH1, ZC3H14, SNTB2, TAS2R46, HOOK3, ZNF430, NAPB, ALG10B, RP11-436M15.1, PTBP2, ZNF790, ZNF543, ZNF708, RP11-532F6.2, ZNF121, PROX2, ZNF549, ZNF557, UBE2W, RC3H1, AQR, PTAR1, HELZ, RP11-210N13.1, UBN2,
POLK, NEU3, USP8, KANSL1, RP11-114M5.1, RIF1, ZNF225, ATM, MTPAP, FZD3, ATP6V0A2, ZNF570, PSMD10P1, ZNF529, DGKE, GTF2H2, CEP43, SENP6, ECT2L, ZNF37BP, MYSM1, RP11-162A12.3, RPL7P49, RPS6KA5, ZNF829,
RP11-477E3.2, PANK3, ZYG11B, BTBD18, SCYL3, MPV17L, ZNF621, ATP8A2P2, ZNF548, LINC02210, ZNG1E, ZNF461, ZNF619, ZNF507, GPALPP1, RUFY2, RP11-226E21.4, HELLS, KCNRG, ZNF230, RP11-5N19.3, CTD-2522E6.4, DCLRE1C, AVL9, DDX52,
SRMP2, REV3L, SAR1B, PAPOLG, RBM28, TVP23C, ZNF765, TAS2R20, MTBP, RP11-178C3.6, BMS1P1, NUFIP2, RP11-63K6.1, ZNF814, SLC30A7, ETF1P2, ZNF891, TAS2R63P, DICER1, RP11-346I3.2, ZFAND4, RP11-406H23.5, PTCD2, ZFP82, MTO1,
ZSCAN23, ALMS1, USP37, LRIG2, DOP1A, CENATAC, ZNF850, POC1B, XRN1, PUS7L, NKTR, ZNF772, USP45, XPNPEP3, TYW5, TAS2R4, NF1, UBE2CP1, MTND4P32, AKAP5, ZNF678, GEN1, PCNX1, CTDSPL2, RLIM,
RSKR, ZNF567, ZNF397, RWDD4P1, THAP6, TMEM67, RP3-472M2.2, PHF20L1, ZFYVE16, RP3-522J7.5, ZNF780A, USP15, CTD-2540L5.9, CPLANE1, PIK3C3, NRDE2, MLANA, TRMT10B, CEP83, ATG12, LRCH3, PTCD3, ZNG1A, METTL8, CEP76,
MTMR9, MTCYBP32, PSMG4, GTPBP10, RP11-950K24.2, FNIP1, PUS10, ATG14, ODCP, ADAT2, ZNF260, GPR82, CCDC144CP, PIGFP2, ANAPC5, DCAF10, ZNF551, CEP295, ZRANB3, ZNF506, ZNF566, ZNF81, ZNF26, VPS53, MTND1P32,
ZNF235, MBD5, SAMD8, ZNF382, ZNF594, ZNF284, EXOG, HMGB1P14, RPGRIP1L, SMCHD1, RP11-473O4.1, MED17, AP004289.1, RP11-99A14.1, TMEM33, WDR11, BIRC6, RBM41, OR2D3, KRR1P1, SLC25A16, FAM135A, LRRC58, ZNF514, SPICE1
